# Cocaine-related disorders

Organism: Homo sapiens
Source: miEAA, MNDR precursor

microRNAs (30):
hsa-let-7b, hsa-let-7d, hsa-mir-1180, hsa-mir-600, hsa-mir-662, hsa-mir-124-1, hsa-mir-212, hsa-mir-619, hsa-mir-627, hsa-mir-1236, hsa-mir-654, hsa-let-7c, hsa-mir-769, hsa-mir-935, hsa-let-7e, hsa-mir-611, hsa-mir-582, hsa-mir-545, hsa-mir-124-2, hsa-mir-511, hsa-mir-181a-1, hsa-mir-635, hsa-let-7i, hsa-mir-589, hsa-mir-124-3,
hsa-mir-1247, hsa-mir-1287, hsa-let-7g, hsa-mir-641, hsa-mir-181a-2
